Organism: Homo sapiens
Source: Human Phenotype Ontology gene annotations

Genes with this phenotype in their diseases (3):
- ABCC8 (ATP binding cassette subfamily C member 8): Autosomal dominant hyperinsulinism due to SUR1 deficiency (ORPHA:276575, frequent)
- KCNJ11 (potassium inwardly rectifying channel subfamily J member 11): Autosomal dominant hyperinsulinism due to Kir6.2 deficiency (ORPHA:276580, frequent); Autosomal recessive hyperinsulinism due to Kir6.2 deficiency (ORPHA:79644, frequent)
- UCP2 (uncoupling protein 2): Hyperinsulinism due to UCP2 deficiency (ORPHA:276556, occasional)

Phenotype: Diffuse pancreatic islet hyperplasia
Hyperplasia of the islets of Langerhans with a generalized distribution.
Identifier: HP:0031224
Parent terms: is a Pancreatic islet-cell hyperplasia
